HLA-DQA2
Homo sapiens, Harmonizome dataset Pathway Commons Protein-Protein Interactions

major histocompatibility complex, class II, DQ alpha 2. This gene belongs to the HLA class II alpha chain family. The encoded protein forms a heterodimer with a class II beta chain. It is located in intracellular vesicles and plays a central role in the peptide loading of MHC class II molecules by helping to release the CLIP molecule from the peptide binding site. Class II molecules are expressed in antigen presenting cells (B lymphocytes, dendritic cells, macrophages) and are used to present antigenic peptides on the cell surface to be recognized by CD4 T-cells. [provided by RefSeq, Jun 2010] (NCBI Entrez Gene Database, 3118)

Link: http://www.ncbi.nlm.nih.gov/gene/3118
Set type: interacting protein
Association: protein-protein associations from low-throughput or high-throughput protein-protein interaction data
Measurement: association by data aggregation

Genes (75):
- KIF3C (kinesin family member 3C)
- DNM2 (dynamin 2)
- PTPRC (protein tyrosine phosphatase receptor type C)
- CTSB (cathepsin B)
- LAT (linker for activation of T cells)
- PDCD1 (programmed cell death 1)
- LCK (LCK proto-oncogene, Src family tyrosine kinase)
- KIF23 (kinesin family member 23)
- PRKCQ (protein kinase C theta)
- KIF3A (kinesin family member 3A)
- PTPN6 (protein tyrosine phosphatase non-receptor type 6)
- CD4 (CD4 molecule)
- KIF5A (kinesin family member 5A)
- PDCD1LG2 (programmed cell death 1 ligand 2)
- KIF5B (kinesin family member 5B)
- DYNLL1 (dynein light chain LC8-type 1)
- KIF11 (kinesin family member 11)
- KIF3B (kinesin family member 3B)
- PLCG1 (phospholipase C gamma 1)
- CTSO (cathepsin O)
- RILP (Rab interacting lysosomal protein)
- DYNC1I1 (dynein cytoplasmic 1 intermediate chain 1)
- KIF15 (kinesin family member 15)
- DNM3 (dynamin 3)
- KIF20A (kinesin family member 20A)
- KIF2B (kinesin family member 2B)
- RACGAP1 (Rac GTPase activating protein 1)
- KLC3 (kinesin light chain 3)
- CENPE (centromere protein E)
- LCP2 (lymphocyte cytosolic protein 2)
- ACTR1A (actin related protein 1A)
- DYNC1LI2 (dynein cytoplasmic 1 light intermediate chain 2)
- CTSD (cathepsin D)
- KLC1 (kinesin light chain 1)
- UBC (ubiquitin C)
- DNM1 (dynamin 1)
- KIFAP3 (kinesin associated protein 3)
- GRAP2 (GRB2 related adaptor protein 2)
- DYNC1I2 (dynein cytoplasmic 1 intermediate chain 2)
- KIF2C (kinesin family member 2C)
- CTSE (cathepsin E)
- CD3D (CD3 delta subunit of T-cell receptor complex)
- KIF18A (kinesin family member 18A)
- CTSH (cathepsin H)
- DYNC2LI1 (dynein cytoplasmic 2 light intermediate chain 1)
- PTPN11 (protein tyrosine phosphatase non-receptor type 11)
- DYNLL2 (dynein light chain LC8-type 2)
- INS (insulin)
- KIF4B (kinesin family member 4B)
- LGMN (legumain)
- KLC2 (kinesin light chain 2)
- KIF22 (kinesin family member 22)
- CTSK (cathepsin K)
- PAG1 (phosphoprotein membrane anchor with glycosphingolipid microdomains 1)
- OSBPL1A (oxysterol binding protein like 1A)
- KIF2A (kinesin family member 2A)
- ZAP70 (zeta chain of T cell receptor associated protein kinase 70)
- CD3E (CD3 epsilon subunit of T-cell receptor complex)
- KIF26A (kinesin family member 26A)
- KLC4 (kinesin light chain 4)
- DYNC2H1 (dynein cytoplasmic 2 heavy chain 1)
- CD274 (CD274 molecule)
- CD3G (CD3 gamma subunit of T-cell receptor complex)
- CTSF (cathepsin F)
- RAB7A (RAB7A, member RAS oncogene family)
- CSK (C-terminal Src kinase)
- DYNC1H1 (dynein cytoplasmic 1 heavy chain 1)
- SPTBN2 (spectrin beta, non-erythrocytic 2)
- CTSS (cathepsin S)
- HLA-DQB1 (major histocompatibility complex, class II, DQ beta 1)
- CTSA (cathepsin A)
- ACTR1B (actin related protein 1B)
- CD247 (CD247 molecule)
- KIF4A (kinesin family member 4A)
- CTSC (cathepsin C)
